Relations of Homo sapiens PMCHL1 in MSigDB transcription factor motif sets, through Pathway Commons

PMCHL1 has its expression controlled by NR3C1; PGR; POU1F1.